Organism: Mus musculus
Source: miEAA, GO Annotations indirect mature

microRNAs (76):
- mmu-miR-3094-5p
- mmu-miR-136-5p
- mmu-miR-134-5p
- mmu-miR-363-5p
- mmu-miR-760-5p
- mmu-miR-34b-5p
- mmu-miR-713
- mmu-miR-3473b
- mmu-miR-340-5p
- mmu-miR-466q
- mmu-miR-883b-3p
- mmu-miR-1198-5p
- mmu-miR-362-3p
- mmu-miR-3085-3p
- mmu-miR-706
- mmu-miR-1187
- mmu-miR-1950
- mmu-miR-301b-3p
- mmu-miR-466f-3p
- mmu-miR-190a-5p
- mmu-miR-9-5p
- mmu-let-7b-5p
- mmu-miR-5127
- mmu-miR-466i-3p
- mmu-miR-216b-5p
- mmu-miR-3110-5p
- mmu-miR-574-5p
- mmu-miR-883a-3p
- mmu-miR-467f
- mmu-miR-466a-5p
- mmu-miR-466l-5p
- mmu-miR-466p-5p
- mmu-miR-466e-5p
- mmu-miR-217-5p
- mmu-miR-24-3p
- mmu-miR-1981-5p
- mmu-miR-297a-5p
- mmu-miR-223-3p
- mmu-miR-290a-5p
- mmu-miR-3083-5p
- mmu-miR-466d-5p
- mmu-miR-3064-5p
- mmu-miR-466i-5p
- mmu-miR-3089-3p
- mmu-miR-692
- mmu-miR-1896
- mmu-miR-15a-5p
- mmu-miR-216a-5p
- mmu-miR-26a-5p
- mmu-miR-691
- mmu-miR-297c-5p
- mmu-miR-466k
- mmu-miR-292a-5p
- mmu-miR-339-5p
- mmu-miR-1971
- mmu-miR-425-5p
- mmu-miR-709
- mmu-miR-434-3p
- mmu-miR-181a-5p
- mmu-miR-194-5p
- mmu-miR-297b-5p
- mmu-miR-129-1-3p
- mmu-miR-200a-3p
- mmu-miR-511-3p
- mmu-miR-876-5p
- mmu-miR-200b-3p
- mmu-miR-7b-5p
- mmu-miR-5125
- mmu-miR-1954
- mmu-miR-3074-5p
- mmu-miR-298-5p
- mmu-miR-150-5p
- mmu-miR-204-5p
- mmu-miR-129-2-3p
- mmu-miR-329-3p
- mmu-miR-669c-3p

microRNA set: monoatomic cation channel activity (GO:0005261)
